Organism: Schizosaccharomyces pombe
Source: Gene Ontology annotations
Aspect: biological process
Evidence codes: IEA electronic annotation

Genes annotated directly (3):
- dak1 (dihydroxyacetone kinase Dak1): involved in, IEA
- dak2 (dihydroxyacetone kinase Dak2): involved in, IEA
- gld1 (glycerol dehydrogenase Gld1): involved in, IEA

GO term: anaerobic glycerol catabolic process
The anaerobic chemical reactions and pathways resulting in the breakdown of glycerol, yielding energy in the form of ATP.
Identifier: GO:0019588
Synonyms: glycerol fermentation
Parent terms: is a fermentation; is a glycerol catabolic process
